TP73 (tumor protein p73)
Homo sapiens, ChEA3, GTEx co-expression library

Content: the 300 genes whose expression follows the factor's most closely across GTEx samples

Co-expressed genes (300):
KDM2B, DLK2, CDC42BPG, MREG, PLCH2, TET3, JMJD7, EXPH5, RCC2, VANGL2, CDCA4, TOP6BL, SGPP2, HR, TFAP2A, MTMR1, PLA2G4B, CHD8, TCHP, TP53AIP1, IPPK, TP63, CAPNS2, CCNF, COL7A1,
CENPP, DEGS2, DSC3, ZNF296, RAB38, BNIPL, SACK1C, GPR87, JUP, ZNF273, CCDC120, ZNF750, PLEKHG5, FOXN1, WNT7B, NECTIN1, TFAP2C, ALDH3B2, ZNF726, CARD14, TMEM79, PKP1, TINCR, IRF6, TMEM254,
IL20RB, PKP3, EDDM13, RHOV, NECTIN4, BCL2L10, SAMD10, NXPH4, IQANK1, INCENP, RAPGEFL1, TRIM29, SDR42E1, MIR205HG, GJB5, TCF19, PGLYRP3, GM2A, BICD2, FBXO27, PERP, PLEKHN1, EPHX3, SERPINB5, GRHL2,
EVPL, SLC39A2, EPHB3, CWH43, N4BP3, SACK1B, PGLYRP4, PARD6G, ELL3, RARG, ANKRD35, CERS3, KLK7, CTNNBIP1, NVL, TUFT1, LYPD3, LINC00640, LAD1, ADGRF4, GJB3, SELENOI, RPS6KB2, RTL10, GRHL1,
RDH12, TLCD3A, SACK1G, KLC3, AFTPH, WNT10A, ATAD5, ELOVL4, PROM2, GLTP, SDC1, ZBTB33, RNF43, VPS33B, COL17A1, DSP, HIVEP3, DGUOK-AS1, LGALS7, SLC35F2, KREMEN2, SDR9C7, HES2, ACP7, CCDC137,
SPPL3, KCNK7, CNOT6, SF3B3, SOX15, SPTSSB, ZNF681, SYTL1, ZNF440, POU2F3, HPS4, CAMSAP3, RASGRP1, KRT5, KLK11, DSG1, PROSER1, ZNF675, LYSMD4, C10orf95, SULT2B1, MCM4, RASSF10, RIN1, STARD5,
LRBA, TMPRSS13, GSDMC, KRT80, CYP4F22, SBSN, EFNA4, RELCH, KLF5, PPP1R13L, LTB4R2, EFNA3, C2CD4D, RDH13, CD164L2, LY6D, MINK1, VAV3, KLK8, DDB2, NIPAL4, ULK3, PAXIP1, MAPK6, PLA2G4F,
MTA2, TECR, DIP2B, FANCG, PYDC1, SCEL, IRX4, NHLH2, POF1B, FAT2, NKPD1, CRYBG1, CD1A, ACBD3-AS1, DAPL1, IGSF3, KDM4C, CLCA2, NIPAL1, HS3ST6, RAB25, HNRNPA1P33, TMEM154, NCCRP1, HELLS,
RNF227, OSBPL2, IFNLR1, ADGRF2P, SACK1H, DMKN, HMGCR, IFFO2, JARID2, ACER1, REEP4, WNT4, RCAN3, TEC, KRT14, PGAP2, LINC02210, C6orf132, CD207, KRT1, SRD5A1, ABCA12, ZNF430, SART3, EZH2,
TGM5, SYT8, CNOT2, FAM110A, TREX1, TCF20, THEM5, INKA1, MACC1, BPIFC, CELSR1, HLA-DQB2, C1orf35, GTF3C4, GAN, PLA2G4E, ESRP1, CCN6, IL36RN, ZFP64, PTK6, KLK5, LINC00511, TMEM45A, TACSTD2,
SLURP1, GCSAM, GATA3, PHLDB3, KRT10, DSC1, LIG1, ETV3, SDR16C5, CPA4, FBXW7, TONSL, NELFA, KRTDAP, CLEC2A, ZNF786, DEGS1, FAABTP, IL20RA, IL18, TNFRSF19, AADACL2, SPAG1, LEO1, RNF39,
GPRIN2, ACAD9, INAVA, CDS1, TNFRSF18, SQLE, BLMH, LY6G6C, LINC02560, METTL8, VPS36, B3GNT4, BMAL2, PLD2, WNT3, LINC01805, IL36R, LIPM, BAIAP2, LIPK, MARK2, TRIM62, ZNF57, KLHL18, RMI2
